Organism: Danio rerio
Source: Alliance of Genome Resources disease annotations
Evidence codes: IEA electronic annotation

Associated genes (14):
- snrpb (small nuclear ribonucleoprotein polypeptides B and B1): implicated via orthology, IEA based on SNRPB (Hsa)
- snrpc (small nuclear ribonucleoprotein polypeptide C): implicated via orthology, IEA based on SNRPC (Hsa)
- mhc2dab (major histocompatibility complex class II DAB gene): implicated via orthology, IEA based on HLA-DRB1 (Hsa)
- mhc2dcb (major histocompatibility complex class II DCB gene): implicated via orthology, IEA based on HLA-DRB1 (Hsa)
- mhc2dbb (major histocompatibility complex class II DBB gene): implicated via orthology, IEA based on HLA-DRB1 (Hsa)
- ifng1r (interferon gamma related): marker via orthology, IEA based on IFNG (Hsa)
- mhc2dgb (major histocompatibility complex class II DGB gene): implicated via orthology, IEA based on HLA-DRB1 (Hsa)
- ifng1 (interferon gamma 1): marker via orthology, IEA based on IFNG (Hsa)
- tnfa (tumor necrosis factor a (TNF superfamily, member 2)): marker via orthology, IEA based on TNF (Hsa)
- fbn1 (fibrillin 1): implicated via orthology, IEA based on FBN1 (Hsa)
- snrnp70 (small nuclear ribonucleoprotein 70 (U1)): implicated via orthology, IEA based on SNP1 (Sce)
- mhc2d8.45b1 (major histocompatibility complex class II d8.45b1): implicated via orthology, IEA based on HLA-DRB1 (Hsa)
- tnfb (tumor necrosis factor b (TNF superfamily, member 2)): marker via orthology, IEA based on TNF (Hsa)
- fas (Fas cell surface death receptor): marker via orthology, IEA based on FAS (Hsa)

Disease: mixed connective tissue disease
A collagen disease that is considered an overlap of three diseases, systemic lupus erythematosus, scleroderma, and polymyositis with very high titers of circulating antinuclear antibody to a ribonucleoprotein antigen.
Identifier: DOID:3492
Synonyms: connective tissue disease overlap syndrome; MCTD; mixed collagen vascular disease; Sharp Syndrome
Parent terms: is a autoimmune disease of musculoskeletal system; is a syndrome; is a primary immunodeficiency disease; is a collagen disease
